Organism: Homo sapiens
Source: Harmonizome dataset DisGeNET Gene-Disease Associations
Set type: disease
Association: gene-disease associations curated from genetic association studies
Measurement: genetic association by data aggregation from genome-wide association and other genetic association studies

Genes (52):
FGFR3 PARP1 CD6 TSC2 IL6 FHL1 EPHB2 THBS1 LGALS1 MAP3K7 IGFBP7 BEST1 CD46 MAPK1 PKD2L1 EPHA2 UBL4A SFPQ CD38 DHDDS TRIM21 RPS27 CAPG APH1A ALDH2
TTK BMP2 DAO CD55 SMAD3 CLEC3B BBX HLA-B UTRN CRP ASPSCR1 IDUA FBN1 CHPT1 DYSF NCOA5 SEMA6A PCNA CALR MPEG1 SMS PLAT PGR DMD ASF1A
SHOX LBP

Gene list: Congenital Kyphosis
Link: https://www.disgenet.org/browser/0/1/0/C0265673
